Organism: Homo sapiens
Source: Harmonizome dataset Reactome Pathways 2014
Set type: pathway

Genes (17):
DLD, HIBADH, ACADSB, HIBCH, ACAD8, BCKDHB, HSD17B10, MCCC2, MCCC1, BCAT1, DBT, IVD, ACAT1, AUH, BCKDHA, ALDH6A1, BCAT2

Gene set: Branched-chain amino acid catabolism
Link: http://www.reactome.org/PathwayBrowser/#/R-HSA-70895
